Disease: chondrodysplasia Blomstrand type
Species: Homo sapiens
Database: GenCC gene-disease validity submissions
Identifier: MONDO:0008970

Genes (1):
- PTH1R (parathyroid hormone 1 receptor): strong (autosomal recessive, Genomics England PanelApp); strong (autosomal recessive, Labcorp Genetics (formerly Invitae)) PMID:8662561 PMID:9649554; supportive (autosomal recessive, Orphanet) PMID:9649554 PMID:9745456; definitive (autosomal recessive, G2P) PMID:3975110 PMID:9649554; 1 more
